Structure: arc post DR
Species: Caenorhabditis elegans
Database: WormBase anatomy annotations
Description: Embryonic cell of pedigree ABaraaapaaa, interface between pharynx and hypodermis, form anterior part of the buccal cavity.
Identifier: WBbt:0004569
Synonyms: ABaraaapaaa
Parent terms: is a posterior arcade cell; is a embryonic cell

Genes expressed here (1):
- pha-4 (Defective pharyngeal development protein 4): WBPaper00057339
